Organism: Homo sapiens
Source: Enrichr library Rummagene kinases
Set type: gene sets mined from supplementary tables of open-access papers
Resource: https://rummagene.com/

Genes (18):
MAP4K4, PRKACA, SLC2A14, G6PC2, PHPT1, GPR119, RFX6, SLC2A3, SLC9B2, AIFM1, ART3, IGF2, ATG14, OMA1, SLC25A12, AKT1, EDNRA, AKT2

Gene list: PMC7523182-Table 2.XLSX-Glucose Metabolism pathways-INSR INSR
Study: PMC7523182
